Transcription factor: ZNF557 (zinc finger protein 557)
Species: Homo sapiens
Database: ChEA3 tissue library, endocrine glands
Content: genes co-expressed with the factor in samples of this tissue

Co-expressed genes (300):
WDR73, LRRC57, CRIPT, ZNF765, AC009517.2, ZNF121, RP11-38O23.4, SLC35E3, TUBGCP4, ZNF101, CNKSR3, ZNF556, TCF23, AFG2A, HNRNPA1P54, ZNF527, ZNF26, PIAS2, TFR2, ZNF383, NOS1, RP11-229P13.2, FAM221A, RPS15AP16, ZBTB8B,
MMS22L, ZNF708, SLC39A5, SLC30A4, RBM22P2, MOV10L1, RP11-768G7.1, ZNF197, KCTD19, TSLIG1, AC005682.6, SOAT2, RPS27L, TBPL1, RPL23AP6, MIR9-1HG, LDHAL6CP, SPRR2F, RP11-244N20.7, RPL11P5, TRAF6P1, GAGE2E, SLC7A14, RPF2P1, GPALPP1,
GALNS, KB-1562D12.3, RP11-296O14.1, RAC1P3, DYNLL1P6, PGAM3P, RP11-618N24.1, RP11-126O22.10, RP11-61G24.1, PTP4A1P4, ATP5MGP5, PGBD4P8, UQCRBP1, VENTX, RP11-256G5.1, HSPE1P1, RPL17P1, RP11-269C4.1, GOLGA6L11P, NDUFB9P2, SUB1P3, TTLL7, AC105399.2, RP11-819M15.2, ARPC3P2,
KCTD9P1, RP11-216N21.2, PCMTD1P1, RP11-53I6.1, CTD-2347I17.1, MT2P1, OR13G1, RP11-323I15.3, MSH5, SINHCAFP2, RP11-107C16.2, ZNF382, BARHL1, GAGE12F, GAGE12G, RP11-534L6.3, RPL23AP8, GAGE13, XKR4, NPM1P40, TRIAP1, AC254788.1, RPL31P63, EDDM3B, RP11-283C24.2,
MEIOC, RP11-2J18.1, RP3-509I19.1, OR5AK1P, RP11-23F23.3, CTD-2014N11.1, MT1HL1, GAGE2A, HMGB1P44, RBMS1P1, RP11-259P6.3, RP11-241F15.7, ZNF562, RPL31P33, RP11-337A23.5, HIGD1C, PSPN, RPL38P4, RP11-157L10.1, CPA2, LHX5, C20orf144, KRTAP3-1, LA16C-431H6.6, ECT2L,
TNFRSF9, AC072061.2, MAD2L1BP, RPS15AP10, PGBD4, AC092642.1, GDPGP1, FAM220BP, RP11-476M19.1, ZNF7, RPL23AP80, RP11-448G4.2, PPIAP3, EFHB, FLVCR1, LCTL, EMBP1, NBPF2P, SPRR2A, RP3-415N12.1, CTD-2265D6.2, NANOG, CTC-260E6.9, CSMD2, MT1B,
FAM220CP, RAD1, ODCP, RP11-259F16.3, BNIP3P1, MED15P9, RP11-299L17.1, MPV17L, ZFP42, POU5F1, PHACTR2P1, HERC2P8, ACRV1, CATSPERG, SAMD7, CFAP74, MARCHF11, DLEU1, HERC2P5, CHAF1B, NAT2, RP11-44M6.3, ZNF793, OLA1P3, SNRPCP20,
RANP5, SHOX, ZNF264, POU5F1B, ZNF570, LIN52, LGALS7, PTK6, RP11-671E7.1, NPFFR1, EIF3KP1, GKAP1, SPRR2D, RPS26P54, GABPB2, METTL2A, RP11-297B17.2, PPIAP32, SPINK9, ZNF850, TRABD2A, RPL18AP8, TYRO3, NAP1L4P3, PCDH9,
NDUFV3, RPS15AP38, RPL7P39, NUP155, ZNF788P, RP11-507K13.6, RP11-176H8.1, ZNF791, RP11-163G10.2, LRRC69, DPPA5, HSPE1P18, RP11-460G11.2, UBA52P5, CTD-2521M24.4, PPP5D1P, ANKS4B, LRRC55, OPHN1, NWD1, CEP43, MTCYBP18, RP11-241F15.1, DBIL5P2, ZNF37BP,
AP000797.2, SYT14, HSPA8P16, TTI2, PRTN3, MT1H, DHX9P1, KLRD1, RPL17P43, AP4S1, RAC1P5, OR2J3, RPS2P44, GPR157, AP000361.2, ATAD5, HMGB1P39, AC104978.1, RP11-486G15.1, ZBTB25, PTCHD1, ACBD7, RP11-764I5.1, RP3-467N11.2, IAPP,
FFAR2, PNLIPRP1, NDUFAF4P3, FBXO22, RPS6KA5, CHST12, LPO, GPM6A, ARL4A, ANKS1B, BCL2L15, ALDOAP1, ABCG5, ZBTB8A, SLC25A3P1, LRCH3, CTD-2022H16.3, AL354828.2, HYCC2, ZNF8, CNOT9, RAD54L2, GATD1, NOL9, RP11-570L14.1,
CGAS, RP11-177A2.5, CRHR1, FBXL20, METTL2B, WDR62, CEP152, AFMID, RPL32P28, CMC2, GOLM2P1, HAT1, RP11-445N18.3, ZNF321P, RPS10P16, CSNK1A1P1, SLC35G5, RP11-218E15.1, COA8, RPLP0P2, IGHVII-30-43, RP11-846F4.6, CXXC1P1, PSMG4, COX7A2P2
